establishment of protein localization to organelle (GO:0072594)
Mus musculus, miEAA, GO Annotations indirect mature

microRNAs (2):
- mmu-miR-124-3p
- mmu-miR-301b-3p
